Relations of Homo sapiens HNRNPK in MSigDB transcription factor motif sets, through Pathway Commons

HNRNPK has its expression controlled by ETS1; ETS2; GATA1; LEF1; MAZ; PAX4; POU2F1; SMAD4; SP1; STAT1.